GO term: cell surface receptor protein tyrosine phosphatase signaling pathway
Species: Drosophila melanogaster
Database: Gene Ontology annotations
Description: The series of molecular signals initiated by an extracellular ligand binding to a receptor on the surface of the target cell where the receptor possesses protein tyrosine phosphatase activity, and ending with the regulation of a downstream cellular process, e.g. transcription.
Identifier: GO:0007185
Synonyms: transmembrane receptor protein tyrosine phosphatase signaling pathway; transmembrane receptor protein tyrosine phosphatase signalling pathway
Parent terms: is a enzyme-linked receptor protein signaling pathway
Aspect: biological process
Evidence codes: IBA biological aspect of ancestor; IDA direct assay; IGI genetic interaction

Genes annotated directly (2):
- Gp150 (Gp150): involved in, IDA PMID:7961789
- ckn (caskin): involved in, IGI with Lar PMID:21430143; IBA
